secondary palate development
Sus scrofa, Gene Ontology annotations

The biological process whose specific outcome is the progression of the secondary palate from an initial condition to its mature state. This process begins with the formation of the structure and ends with the mature structure. The secondary palate is the part of the palate formed from the fusion of the two palatine shelves, extensions of the maxillary prominences.

Identifier: GO:0062009
Parent terms: is a roof of mouth development
Child terms with annotated genes: hard palate development (2); soft palate development (2)
Aspect: biological process
Evidence codes: IEA electronic annotation; ISS sequence or structural similarity

Genes annotated directly (1):
- TGFB3 (transforming growth factor beta 3): involved in, ISS

Genes annotated directly: involved in, IEA (9):
CHD7, LRRC32, SMAD2, SMAD4, WNT11, WNT3A, WNT5A, WNT7A, WNT8A

Further genes annotated to more specific terms (2):
FOXE1 SOX11
